Organism: Schizosaccharomyces pombe
Source: PomBase single-locus phenotype annotations

Genes whose perturbation gives this phenotype (19):
- ckb1 (CK2 family regulatory subunit Ckb1): ckb1delta (deletion, Chromatin immunoprecipitation experiment) PMID:19136623
- red1 (protein Red1): red1delta (deletion, Chromatin immunoprecipitation experiment) PMID:24713849; red1delta (deletion, Chromatin immunoprecipitation experiment) PMID:24210919
- rmn1 (MTREC (exosome adaptor) complex RNA-binding subunit Rmn1): rmn1delta (deletion, Chromatin immunoprecipitation experiment) PMID:24713849; rmn1delta (deletion, Chromatin immunoprecipitation experiment) PMID:24210919
- iss10 (protein Iss10): iss10delta (deletion, Chromatin immunoprecipitation experiment) PMID:24713849; iss10delta (deletion, Chromatin immunoprecipitation experiment) PMID:24210919
- red5 (zinc finger CCCH domain-containing protein): red5+ (wild_type, Knockdown, Chromatin immunoprecipitation experiment) PMID:24713849
- swi6 (heterochromatin (HP1) family chromodomain protein Swi6): swi6-115 (amino_acid_mutation, Not assayed or wild type, Western blot assay) PMID:11283354; swi6delta (deletion, Chromatin immunoprecipitation experiment) PMID:19111658; swi6delta (deletion, Chromatin immunoprecipitation experiment) PMID:15372076
- mit1 (SHREC complex ATP-dependent chromatin remodeller Mit1): mit1delta (deletion, Chromatin immunoprecipitation experiment) PMID:24662054
- set1 (histone H3-K4 methyltransferase Set1): set1delta (deletion, Chromatin immunoprecipitation experiment) PMID:12193658
- hht2 (histone H3 h3.2): hht2-K4R (amino_acid_mutation, Not assayed or wild type, Chromatin immunoprecipitation experiment) PMID:20299449
- mtl1 (exosome RNA helicase subunit Mtl1): mtl1+ (wild_type, Knockdown, Chromatin immunoprecipitation experiment) PMID:24713849; mtl1-1 (amino_acid_mutation, Not assayed or wild type, Chromatin immunoprecipitation experiment) PMID:24210919
- tor2 (TORC1 serine/threonine protein kinase Tor2): tor2-ts6 (amino_acid_mutation, Not assayed or wild type, Chromatin immunoprecipitation experiment) PMID:33574613
- nht1 (Ino80 complex HMG box subunit Nht1): nht1delta (deletion, Chromatin immunoprecipitation experiment) PMID:33378674
- hip1 (histone chaperone Hip1): hip1delta (deletion, Chromatin immunoprecipitation experiment) PMID:21211723
- erh1 (protein erh1): erh1delta (deletion, Chromatin immunoprecipitation experiment) PMID:26942678
- chp2 (heterochromatin (HP1) family chromodomain protein Chp2): chp2delta (deletion, Chromatin immunoprecipitation experiment) PMID:19111658; chp2delta (deletion, Chromatin immunoprecipitation experiment) PMID:15372076
- clr4 (histone lysine H3-K9 methyltransferase (Suv39) Clr4): clr4-R320H (amino_acid_mutation, Not assayed or wild type, Western blot assay) PMID:11283354
- clr3 (class 2 histone deacetylase Clr3): clr3delta (deletion, Chromatin immunoprecipitation experiment) PMID:19136623
- ccr4 (CCR4-Not complex subunit Ccr4): ccr4delta (deletion, Chromatin immunoprecipitation experiment) PMID:26942678
- chp1 (heterochromatin (HP1) family chromodomain protein Chp1): chp1delta (deletion, Chromatin immunoprecipitation experiment) PMID:15372076

Phenotype: normal histone H3-K9 methylation at centromere outer repeat during vegetative growth
A cellular process phenotype observed in the vegetative growth phase of the life cycle in which methylation of lysine at position 9 of histone H3 at centromere outer repeat regions is normal (i.e. indistinguishable from wild type).
Identifier: FYPO:0003235
Synonyms: normal histone H3 K9 methylation at centromere outer repeat during vegetative growth; normal histone H3-K9 methylation at centromere otr during vegetative growth; normal histone H3-K9 methylation at centromeric outer repeat region during vegetative growth; normal histone H3K9me at centromere outer repeat during vegetative growth; normal histone lysine H3 K9 methylation at centromere outer repeat during vegetative growth
Parent terms: is a normal histone H3-K9 methylation at centromere during vegetative growth
